cuticle morphology variant
Caenorhabditis elegans, WormBase phenotype annotations

Any variation in the appearance or structure of the rigid external coating which is secreted by the hypodermis, seam and some interfacial epithelial cells compared to control (Wormatlas).

Identifier: WBPhenotype:0000948
Parent terms: is a pericellular component morphology variant; is a extracellular component phenotype
Child terms with annotated genes: blistered (67); alae morphology variant (104); struts variant (12); helical cuticle (11); annulae morphology variant (33); dauer cuticle variant (5)

Genes whose perturbation gives this phenotype (29):
- acs-20 (long-chain-fatty-acid--CoA ligase): (allele) WBPaper00035868
- dpy-7 (Cuticle collagen dpy-7): (allele) WBPaper00061220; (RNAi) WBPaper00005747; (RNAi) WBPaper00061220
- taf-10 (Transcription initiation factor TFIID subunit 10): (RNAi) WBPaper00037678
- dapk-1 (Death-associated protein kinase dapk-1;non-specific serine/threonine protein kinase): (allele) WBPaper00033131
- nsun-1 (26S rRNA (cytosine-C(5))-methyltransferase nsun-1): (RNAi) WBPaper00060738
- dpy-5 (Cuticle collagen dpy-5): (allele) WBPaper00005747; (RNAi) WBPaper00005747
- qua-1 (Protein qua-1): (allele) WBPaper00027129
- nhr-67 (Nuclear hormone receptor family member nhr-67): (allele) WBPaper00039839
- duox-2 (NAD(P)H oxidase (H2O2-forming)): (RNAi) WBPaper00004841
- pst-1 (Adenosine 3'-phospho 5'-phosphosulfate transporter 1): (allele) WBPaper00036358
- bli-3 (Dual oxidase 1): (RNAi) WBPaper00004841
- W07E6.5 (G_PROTEIN_RECEP_F2_4 domain-containing protein): (RNAi) WBPaper00060738
- acs-22 (Very long-chain fatty acid transport protein;long-chain-fatty-acid--CoA ligase): (allele) WBPaper00035868
- ceh-60 (Homeobox protein ceh-60): (allele) WBPaper00058801
- T14B4.19 (Tantalus domain-containing protein): (allele) WBPaper00061220; (RNAi) WBPaper00061220
- dpy-10 (Cuticle collagen dpy-10): (RNAi) WBPaper00061220
- adt-2 (A disintegrin and metalloproteinase with thrombospondin motifs adt-2;Peptidase M12B domain-containing protein): (RNAi) WBPaper00038069
- dpy-13 (Cuticle collagen dpy-13): (RNAi) WBPaper00005747
- cuti-1 (Protein cuti-1): (RNAi) WBPaper00033062
- dpy-9 (Nematode cuticle collagen N-terminal domain-containing protein): (allele) WBPaper00061220
- imp-2 (Intramembrane protease 2): (RNAi) WBPaper00024460
- tax-4 (Cyclic nucleotide-gated channel): (allele) WB:WBVar00145030
- ell-1 (OCEL domain-containing protein): (RNAi) WBPaper00040146
- sqt-3 (Collagen triple helix repeat protein;Cuticle collagen 1): (allele) WBPaper00000927
- grh-1 (GRHL1/CP2 C-terminal domain-containing protein;Grainyhead-like protein 1 homolog;Grh/CP2 DB domain-containing protein): (RNAi) WBPaper00006017
- dpy-3 (Nematode cuticle collagen N-terminal domain-containing protein): (allele) WBPaper00064435
- F53G12.18 (Nematode cuticle collagen N-terminal domain-containing protein): (RNAi) WBPaper00004841
- dpy-8 (Nematode cuticle collagen N-terminal domain-containing protein): (allele) WBPaper00061220; (RNAi) WBPaper00061220
- tpst-1 (Protein-tyrosine sulfotransferase A): (RNAi) WBPaper00024673

Further genes annotated to more specific terms (162):
21ur-15611, 21ur-8828, ain-1, air-2, alg-1, alg-2, ali-1, ant-1.3, atg-3, B0207.6, bli-1, bli-2, bli-4, bli-5, bli-6, blmp-1, bub-1, C06A1.8, C06A1.9, C08F8.10, C15C6.1, C25H3.7, calu-1, capg-2, cdc-42,
cdc-48.1, cdk-1, chk-1, chtl-1, clh-1, clr-1, col-19, col-39, col-79, col-80, cul-1, cut-1, cut-6, daf-12, dcr-1, dex-1, doxa-1, dph-2, dpy-11, dpy-17, dpy-18, dpy-2, dpy-4, dre-1, ect-2,
egl-18, egl-43, ego-2, elt-1, etr-1, F29B9.5, F46H5.11, F53G12.4, F55A8.7, F55F8.2, F56B3.4, F56D1.17, fkh-6, fust-1, garr-1, glf-1, grd-1, grd-2, grd-4, grd-5, grd-7, grd-8, gtf-2H1, hbl-1, hog-1,
ifb-1, ipla-1, K04F10.8, K08H10.17, kin-19, lag-1, lea-1, let-502, let-526, let-7, let-92, lin-42, lon-1, lon-2, lon-3, madf-3, mec-7, mig-6, mlt-10, mlt-7, mrp-5, mtm-3, ncbp-1, ncbp-2, ned-8,
nekl-3, nhr-23, nhr-25, npp-9, orc-2, orc-4, pash-1, phkg-1, pop-1, prp-19, prp-21, prp-40, ptr-1, ptr-17, ptr-20, ptr-3, ptr-4, puf-9, qid-6, rab-10, rbm-28, rbm-39, rbx-1, rbx-2, ref-1,
rol-1, rol-3, rol-6, rpl-23A.2, scc-1, sea-2, skr-1, skr-18, sma-2, smc-3, smo-1, spd-1, sqt-1, sqt-2, srpa-68, stim-1, T07D3.10, T07D3.11, trpp-3, tsp-15, txdc-9, ubc-12, ubc-9, ula-1, unc-59,
vha-15, wrt-1, wrt-4, wrt-7, xpd-1, xpo-1, Y48G1C.8, Y57G11C.31, Y87G2A.1, zag-1, ztf-3, zyg-1
